Organism: Mus musculus
Source: Gene Ontology annotations
Aspect: biological process
Evidence codes: IEA electronic annotation; ISO sequence orthology

Genes annotated directly (2):
- Adarb1 (adenosine deaminase, RNA-specific, B1): involved in, ISO; IEA
- Adar (adenosine deaminase, RNA-specific): acts upstream of or within, ISO

Further genes annotated to more specific terms (11):
- Apobec3 (apolipoprotein B mRNA editing enzyme, catalytic polypeptide 3)
- Adad2 (adenosine deaminase domain containing 2)
- Aicda (activation-induced cytidine deaminase)
- Adad1 (adenosine deaminase domain containing 1)
- Rbm47 (RNA binding motif protein 47)
- Adat2 (adenosine deaminase, tRNA-specific 2)
- Apobec1 (apolipoprotein B mRNA editing enzyme, catalytic polypeptide 1)
- A1cf (APOBEC1 complementation factor)
- Adat3 (adenosine deaminase, tRNA-specific 3)
- Adarb2 (adenosine deaminase, RNA-specific, B2)
- Apobec2 (apolipoprotein B mRNA editing enzyme, catalytic polypeptide 2)

GO term: base conversion or substitution editing
Any base modification or substitution events that result in alterations in the coding potential or structural properties of RNAs as a result of changes in the base-pairing properties of the modified ribonucleoside(s).
Identifier: GO:0016553
Synonyms: base conversion/substitution editing
Parent terms: is a RNA modification
Child terms with annotated genes: adenosine to inosine editing (7); cytidine to uridine editing (6)
